GO term: structural constituent of ribosome
Species: Xenopus tropicalis
Database: Gene Ontology annotations
Description: The action of a molecule that contributes to the structural integrity of the ribosome.
Identifier: GO:0003735
Parent terms: is a structural molecule activity
Aspect: molecular function
Evidence codes: IBA biological aspect of ancestor; IEA electronic annotation; ISS sequence or structural similarity

Genes annotated directly (2):
- mrpl45 (mitochondrial ribosomal protein L45): enables, ISS (part of mitochondrial translation; part of mitochondrial large ribosomal subunit)
- mrpl51 (mitochondrial ribosomal protein L51): enables, IEA; ISS

Genes annotated directly: enables, IEA; IBA (96):
- mrpl11 (mitochondrial ribosomal protein L11)
- mrpl12 (mitochondrial ribosomal protein L12)
- mrpl13 (mitochondrial ribosomal protein L13)
- mrpl15 (mitochondrial ribosomal protein L15)
- mrpl16 (mitochondrial ribosomal protein L16)
- mrpl17 (mitochondrial ribosomal protein L17)
- mrpl19 (mitochondrial ribosomal protein L19)
- mrpl2 (mitochondrial ribosomal protein L2)
- mrpl20 (mitochondrial ribosomal protein L20)
- mrpl22 (mitochondrial ribosomal protein L22)
- mrpl23 (mitochondrial ribosomal protein L23)
- mrpl24 (mitochondrial ribosomal protein L24)
- mrpl27 (mitochondrial ribosomal protein L27)
- mrpl28 (mitochondrial ribosomal protein L28)
- mrpl3 (mitochondrial ribosomal protein L3)
- mrpl4 (mitochondrial ribosomal protein L4)
- mrpl41 (mitochondrial ribosomal protein L41)
- mrpl43 (mitochondrial ribosomal protein L43)
- mrpl46 (mitochondrial ribosomal protein L46)
- mrpl49 (mitochondrial ribosomal protein L49)
- mrpl55 (mitochondrial ribosomal protein L55)
- mrps11 (mitochondrial ribosomal protein S11)
- mrps12 (mitochondrial ribosomal protein S12)
- mrps14 (mitochondrial ribosomal protein S14)
- mrps16 (mitochondrial ribosomal protein S16)
- mrps18a (mitochondrial ribosomal protein S18A)
- mrps18c (mitochondrial ribosomal protein S18C)
- mrps25 (mitochondrial ribosomal protein S25)
- mrps35 (mitochondrial ribosomal protein S35)
- mrps6 (mitochondrial ribosomal protein S6)
- mrps9 (mitochondrial ribosomal protein S9)
- rpl10 (ribosomal protein L10)
- rpl11 (ribosomal protein L11)
- rpl12 (ribosomal protein L12)
- rpl13 (ribosomal protein L13)
- rpl13a (ribosomal protein L13a)
- rpl14 (ribosomal protein L14)
- rpl15 (ribosomal protein L15)
- rpl17 (ribosomal protein L17)
- rpl18 (ribosomal protein L18)
- rpl18a (ribosomal protein L18a)
- rpl19 (ribosomal protein L19)
- rpl21 (ribosomal protein L21)
- rpl22 (ribosomal protein L22)
- rpl22l1 (ribosomal protein L22 like 1)
- rpl23 (ribosomal protein L23)
- rpl23a (ribosomal protein L23a)
- rpl24 (ribosomal protein L24)
- rpl26l1 (ribosomal protein L26 like 1)
- rpl27 (ribosomal protein L27)
- rpl27a (ribosomal protein L27a)
- rpl29 (ribosomal protein L29)
- rpl3 (ribosomal protein L3)
- rpl30 (ribosomal protein L30)
- rpl31 (ribosomal protein L31)
- rpl34 (ribosomal protein L34)
- rpl35a (ribosomal protein L35a)
- rpl36 (ribosomal protein L36)
- rpl36a (ribosomal protein L36a)
- rpl37 (ribosomal protein L37)
- rpl38 (ribosomal protein L38)
- rpl3l (ribosomal protein L3 like)
- rpl4 (ribosomal protein L4)
- rpl6 (ribosomal protein L6)
- rpl8 (ribosomal protein L8)
- rpl9 (ribosomal protein L9)
- rplp1 (ribosomal protein, large, P1)
- rps10 (ribosomal protein S10)
- rps11 (ribosomal protein S11)
- rps12 (ribosomal protein S12)
- rps13 (ribosomal protein S13)
- rps14 (ribosomal protein S14)
- rps15a (ribosomal protein S15a)
- rps16 (ribosomal protein S16)
- rps18 (ribosomal protein S18)
- rps19 (ribosomal protein S19)
- rps2 (ribosomal protein S2)
- rps21 (ribosomal protein S21)
- rps23 (ribosomal protein S23)
- rps24 (ribosomal protein S24)
- rps25 (ribosomal protein S25)
- rps26 (ribosomal protein S26)
- rps27 (ribosomal protein S27)
- rps27a (ribosomal protein S27a)
- rps27l (ribosomal protein S27-like)
- rps28 (ribosomal protein S28)
- rps29 (ribosomal protein S29)
- rps3 (ribosomal protein S3)
- rps3a (ribosomal protein S3A)
- rps4x (ribosomal protein S4 X-linked)
- rps5 (ribosomal protein S5)
- rps7 (ribosomal protein S7)
- rps8 (ribosomal protein S8)
- rps9 (ribosomal protein S9)
- rpsa (ribosomal protein SA)
- uba52 (ubiquitin A-52 residue ribosomal protein fusion product 1)

Genes annotated directly: enables, IEA (37):
- fau (Finkel-Biskis-Reilly murine sarcoma virus (FBR-MuSV) ubiquitously expressed)
- mrpl14 (mitochondrial ribosomal protein L14)
- mrpl18 (mitochondrial ribosomal protein L18)
- mrpl30 (mitochondrial ribosomal protein L30)
- mrpl32 (mitochondrial ribosomal protein L32)
- mrpl33 (mitochondrial ribosomal protein L33)
- mrpl34 (mitochondrial ribosomal protein L34)
- mrpl35 (mitochondrial ribosomal protein L35)
- mrpl37 (mitochondrial ribosomal protein L37)
- mrpl47 (mitochondrial ribosomal protein L47)
- mrpl52 (mitochondrial ribosomal protein L52)
- mrpl9 (mitochondrial ribosomal protein L9)
- mrps10 (mitochondrial ribosomal protein S10)
- mrps15 (mitochondrial ribosomal protein S15)
- mrps17 (mitochondrial ribosomal protein S17)
- mrps18b (mitochondrial ribosomal protein S18B)
- mrps21 (mitochondrial ribosomal protein S21)
- mrps23 (mitochondrial ribosomal protein S23)
- mrps2l (28S ribosomal protein S2, mitochondrial-like)
- mrps30 (mitochondrial ribosomal protein S30)
- mrps31 (mitochondrial ribosomal protein S31)
- mrps34 (mitochondrial ribosomal protein S34)
- mrps5 (mitochondrial ribosomal protein S5)
- rbm6 (RNA binding motif protein 6)
- rpl10a (ribosomal protein L10a)
- rpl28 (ribosomal protein L28)
- rpl32 (ribosomal protein L32)
- rpl35 (ribosomal protein L35)
- rpl37a (ribosomal protein L37a)
- rpl39 (ribosomal protein L39)
- rpl5 (ribosomal protein L5)
- rplp2 (ribosomal protein lateral stalk subunit P2)
- rplp2l (60s acidic ribosomal protein p2 like)
- rps15 (ribosomal protein S15)
- rps17 (ribosomal protein S17)
- rps6 (ribosomal protein S6)
- rsl24d1 (ribosomal L24 domain containing 1)

Genes annotated directly: enables, IBA (17):
- mrpl1 (mitochondrial ribosomal protein L1)
- ubc (ubiquitin C)
- rpl7l1 (ribosomal protein L7 like 1)
- mrps22 (mitochondrial ribosomal protein S22)
- mrps7 (mitochondrial ribosomal protein S7)
- mrpl21 (mitochondrial ribosomal protein L21)
- mrpl10 (mitochondrial ribosomal protein L10)
- cdr2l (cerebellar degeneration-related protein 2-like)
- rplp0 (ribosomal protein, large, P0)
- mrpl54 (mitochondrial ribosomal protein L54)
- rpl7 (ribosomal protein L7)
- mrpl57 (mitochondrial ribosomal protein L57)
- mrps2 (mitochondrial ribosomal protein S2)
- mettl17 (methyltransferase like 17)
- srbd1 (S1 RNA binding domain 1)
- dap3 (death associated protein 3)
- rps20
